Organism: Rattus norvegicus
Source: miRDB v6.0
Method: targets predicted by MirTarget, scored from 50 to 100; a score above 80 is most likely real

Predicted targets, score 80 to 90 (35):
- R3hdm1 (R3H domain containing 1)
- Slc36a1 (solute carrier family 36 member 1)
- Zfp410 (zinc finger protein 410)
- Atp6v1a (ATPase H+ transporting V1 subunit A)
- Kif3b (kinesin family member 3B)
- Gucy2d (guanylate cyclase 2D)
- Prkaa2 (protein kinase AMP-activated catalytic subunit alpha 2)
- Pgpep1 (pyroglutamyl-peptidase I)
- Wnt9b (Wnt family member 9B)
- Apbb1ip (amyloid beta precursor protein binding family B member 1 interacting protein)
- Taf12 (TATA-box binding protein associated factor 12)
- Ppp6r3 (protein phosphatase 6, regulatory subunit 3)
- Adam19 (ADAM metallopeptidase domain 19)
- Zfp263 (zinc finger protein 263)
- Vezf1 (vascular endothelial zinc finger 1)
- Cstf2t (cleavage stimulation factor subunit 2, tau variant)
- Tnnc2 (troponin C2, fast skeletal type)
- Bkgd (beta-keto-L-gulonate decarboxylase)
- Tmem69 (transmembrane protein 69)
- Ca5b (carbonic anhydrase 5B)
- Acp2 (acid phosphatase 2, lysosomal)
- Rapgef2 (Rap guanine nucleotide exchange factor 2)
- Fchsd2 (FCH and double SH3 domains 2)
- Inmt (indolethylamine N-methyltransferase)
- Dram1 (DNA-damage regulated autophagy modulator 1)
- Pacs1 (phosphofurin acidic cluster sorting protein 1)
- Cyp2j3 (cytochrome P450, family 2, subfamily j, polypeptide 3)
- En2 (engrailed homeobox 2)
- Tmem184b (transmembrane protein 184B)
- Tnfrsf11a (TNF receptor superfamily member 11A)
- Tpra1 (transmembrane protein adipocyte associated 1)
- Cxcl12 (C-X-C motif chemokine ligand 12)
- Gria3 (glutamate ionotropic receptor AMPA type subunit 3)
- Lamc1 (laminin subunit gamma 1)
- Efnb1 (ephrin B1)

Predicted targets, score 90 to 100 (9):
- Zmiz1 (zinc finger, MIZ-type containing 1)
- Nmur2 (neuromedin U receptor 2)
- Macrod1 (mono-ADP ribosylhydrolase 1)
- Ube2d2 (ubiquitin-conjugating enzyme E2D 2)
- Spink2 (serine peptidase inhibitor, Kazal type 2)
- Ube2q1 (ubiquitin conjugating enzyme E2 Q1)
- Dpf2 (double PHD fingers 2)
- Tob1 (transducer of ErbB-2.1)
- Raph1 (Ras association (RalGDS/AF-6) and pleckstrin homology domains 1)

Transcript models since retired from RefSeq, score 80 or more (1):
NM_001107027

microRNA: rno-miR-764-3p
